# Ras-GRF Regulation Signaling

Organism: Homo sapiens
Source: Enrichr library Elsevier Pathway Collection
Set type: genes taking part in a curated pathway
Resource: http://www.transgene.ru/disease-pathways/

Genes (44):
- GNAI2 (G protein subunit alpha i2)
- RAP1A (RAP1A, member of RAS oncogene family)
- RASGEF1B (RasGEF domain family member 1B)
- STMN3 (stathmin 3)
- RASGRP1 (RAS guanyl releasing protein 1)
- CDK2 (cyclin dependent kinase 2)
- VAV1 (vav guanine nucleotide exchange factor 1)
- CCDC124 (coiled-coil domain containing 124)
- MAPK1 (mitogen-activated protein kinase 1)
- PACSIN3 (protein kinase C and casein kinase substrate in neurons 3)
- SHC1 (SHC adaptor protein 1)
- FRS2 (fibroblast growth factor receptor substrate 2)
- BRAF (B-Raf proto-oncogene, serine/threonine kinase)
- PLD2 (phospholipase D2)
- DGKI (diacylglycerol kinase iota)
- RASGRP2 (RAS guanyl releasing protein 2)
- TTC1 (tetratricopeptide repeat domain 1)
- GNA15 (G protein subunit alpha 15)
- NTRK1 (neurotrophic receptor tyrosine kinase 1)
- ITPR1 (inositol 1,4,5-trisphosphate receptor type 1)
- RASGEF1A (RasGEF domain family member 1A)
- TNK2 (tyrosine kinase non receptor 2)
- CDK5R1 (cyclin dependent kinase 5 regulatory subunit 1)
- RPS6KA2 (ribosomal protein S6 kinase A2)
- SOS2 (SOS Ras/Rho guanine nucleotide exchange factor 2)
- RASGRF2 (Ras protein specific guanine nucleotide releasing factor 2)
- LGALS3 (galectin 3)
- DGKZ (diacylglycerol kinase zeta)
- EPS8 (EGFR pathway substrate 8, signaling adaptor)
- MAPK3 (mitogen-activated protein kinase 3)
- RASGRP4 (RAS guanyl releasing protein 4)
- CDK5 (cyclin dependent kinase 5)
- GRB2 (growth factor receptor bound protein 2)
- RASGRP3 (RAS guanyl releasing protein 3)
- ABL1 (ABL proto-oncogene 1, non-receptor tyrosine kinase)
- SKAP1 (src kinase associated phosphoprotein 1)
- CDK1 (cyclin dependent kinase 1)
- RASGRF1 (Ras protein specific guanine nucleotide releasing factor 1)
- EZR (ezrin)
- RAPGEF3 (Rap guanine nucleotide exchange factor 3)
- NHERF1 (NHERF family PDZ scaffold protein 1)
- SRC (SRC proto-oncogene, non-receptor tyrosine kinase)
- SOS1 (SOS Ras/Rac guanine nucleotide exchange factor 1)
- GNAI1 (G protein subunit alpha i1)
